Organism: Homo sapiens
Source: HGNC gene groups

Members (20):
- STRN3 (striatin 3)
- STK24 (serine/threonine kinase 24)
- PDCD10 (programmed cell death 10)
- PPP2CB (protein phosphatase 2 catalytic subunit beta)
- SIKE1 (suppressor of IKBKE 1)
- STRN (striatin)
- CTTNBP2NL (CTTNBP2 N-terminal like)
- STK26 (serine/threonine kinase 26)
- MOB4 (MOB family member 4, phocein)
- MINK1 (misshapen like kinase 1)
- FGFR1OP2 (FGFR1 oncogene partner 2)
- STRIP2 (striatin interacting protein 2)
- PPP2R1B (protein phosphatase 2 scaffold subunit Abeta)
- CTTNBP2 (cortactin binding protein 2)
- SLMAP (sarcolemma associated protein)
- STRIP1 (striatin interacting protein 1)
- STK25 (serine/threonine kinase 25)
- PPP2CA (protein phosphatase 2 catalytic subunit alpha)
- STRN4 (striatin 4)
- PPP2R1A (protein phosphatase 2 scaffold subunit Aalpha)

Gene group: STRIPAK complex
Identifier: HGNC group 1371
